alpha-tubulin binding
Gallus gallus, Gene Ontology annotations

Binding to the microtubule constituent protein alpha-tubulin.

Identifier: GO:0043014
Synonyms: alpha tubulin binding
Parent terms: is a tubulin binding
Aspect: molecular function
Evidence codes: IBA biological aspect of ancestor; IEA electronic annotation; ISS sequence or structural similarity

Genes annotated directly (7):
- DNAL1 (dynein axonemal light chain 1): enables, IBA; IEA
- E1BRA4: enables, IBA; IEA
- EFHC1 (EF-hand domain containing 1): enables, IBA; IEA
- SPAST (spastin): enables, ISS; IEA
- TBCE (tubulin folding cofactor E): enables, IBA
- TBCEL (tubulin folding cofactor E like): enables, IBA
- WASHC1 (WASH complex subunit 1): enables, IEA; ISS

Genes annotated directly: enables, IEA (17):
- ARL4C (ADP ribosylation factor like GTPase 4C)
- BBS4 (Bardet-Biedl syndrome 4)
- CAV3 (caveolin 3)
- DIP2B (disco interacting protein 2 homolog B)
- DLEC1 (deleted in lung and esophageal cancer 1)
- ENKD1 (enkurin domain containing 1)
- FNTA (farnesyltransferase, CAAX box, alpha)
- FYN (FYN proto-oncogene, Src family tyrosine kinase)
- HSPH1 (heat shock protein family H (Hsp110) member 1)
- INO80 (INO80 complex subunit)
- OFD1 (OFD1, centriole and centriolar satellite protein)
- RACGAP1 (Rac GTPase activating protein 1)
- SETD2 (SET domain containing 2)
- SPMIP6 (sperm microtubule inner protein 6)
- TAOK1 (TAO kinase 1)
- TBCB (tubulin folding cofactor B)
- TTLL7 (tubulin tyrosine ligase like 7)
